Organism: Homo sapiens
Source: ChEA3 tissue library, all tissues
Content: genes co-expressed with the factor in samples of this tissue

Co-expressed genes (300):
SUDS3P1, AC016700.6, KRT17P8, AL596220.1, IL17RC, CTD-2525I3.8, IGHJ2P, ATP5MKP1, GGN, TRIM3, KLHL2P1, RP11-380G5.3, RP11-146E13.5, SLC39A3, IRF2BP1, BANF2, SNRPGP9, RP4-607J2.1, HPDL, RP11-91P24.3, RP11-611O2.2, SIRT6, ACP4, RP5-981L23.2, NUTM2G,
AVP, BRD7P2, IGHJ3, ARMC7, RP11-496I2.5, CCM2, SCT, SLC2A9, NCF4, AMDHD2, FAM186B, DUSP28, FZR1, WFIKKN1, RP11-1198D22.1, BCL7C, COL5A3, TIGD5, DUTP1, CTD-2267D19.4, KDM4D, FLI1, AC004980.7, AC004985.12, OR6L2P,
MCRIP2, TSSC4, FAAP20, ZNF446, P2RY11, ARHGDIA, COMT, ARMH2, JMJD8, MTHFSD, RABEP2, GSTT1, KAZALD1, E4F1, ATG4D, RP11-79L9.2, SLC33A2, ARFGAP2, LRRC24, PEX39, SPSB2, GGCX, AJM1, CIMAP1A, MFNG,
TPRA1, ARPC3P5, C1orf159, MSLNL, DMPK, OR2L13, CICP4, SPSB3, ARMH1, DDX11L5, RHOT2, ZNF580, RP11-1223D19.5, CTD-2302E22.5, RTEL1-TNFRSF6B, ANTKMT, POLR1C, DNASE1L2, COMMD7, NFE2, CSNK1D, ZNF276, NTN3, OR1R1, ZNF646,
NSMCE1, HHEX, SMIM29, SCARF1, CTU2, SART1, LENEP, BEST1, ANKRD27, PMS2P5, CIMAP1B, RP11-466G12.2, GLI4, LSP1, FSCN2, PCDHGB3, B3GALT4, RNF225, RCE1, DOHH, P2RX1, GADD45GIP1, RECQL4, RP11-611L7.2, UNC93B1,
SPNS3, AL365273.1, ZNF324, ZFAND2B, DUX4L50, IFFO1, AC004967.7, RFTN1, ZFP36L2, FAM30B, MTND4LP1, SIGLEC16, AL132640.1, PTPRCAP, RPL10AP3, OVGP1, TAS1R3, EFCAB8, NLRC3, MSTO2P, SUMO3, CTU1, MCCD1, MAP3K12, ATP6AP1,
GTPBP6, RRP7BP, ZNF324B, SDSL, ADA, RP11-305M3.2, DUX4L37, KLHL22, HCFC1R1, CTB-60B18.10, EIF3G, FBXL15, DOK3, BAG1, HEXIM1, RHOF, CBR3, HOXA9, ZNF773, TMUB1, ZNF79, AIF1, CNPY3, POMZP3, ZFP3,
PRKCA, ACAP1, EME2, RP11-162P23.2, IL19, C11orf24, RP1-223H12.5, CRHBP, RPL7P57, CTC-250P20.2, RAB26, PHYKPL, SPINK2, SHKBP1, TTC36, FPGS, BMAL1, CALHM6, RXFP4, TMC5, STING1, AC018892.9, PTPN6, SCAND1, DEF6,
SUB1P3, ZFYVE1, ZNF865, EAF2, CTD-3222D19.2, GPR179, CD300LF, SEMA5B, KBTBD4, REC8, RP11-466F5.3, RPL12P16, CH507-216K13.1, PRRT1, FAAP100, PICK1, RP11-351I24.3, LAGE3, MNT, DNAAF8, RRAGA, FOXD4L4, ASPSCR1, SLC39A13, RAB11FIP3,
MC1R, TRIM41, ZFP57, MLST8, ADHFE1, DNLZ, PCIF1, RP11-108O10.8, CBFA2T3, RNF224, TAF10, HSD17B1P1, HOXB2, FAM30C, CTBP2P6, COX20, ANKRD13D, OLFM5P, CACNB3, MPG, THSD7B, NHERF1, RILPL2, FES, AC093826.1,
B3GNT8, THAP11, MFSD12, SH3KBP1, CD34, RP11-551L14.7, USP9YP14, API5P2, LRRC41, PRAM1, ZKSCAN4, CLCF1, PSMB10, PDF, SETDB2, GRAMD1A, PRR14, CNPPD1, MADCAM1, PRSS57, RP11-849F2.10, FBXL9P, RP11-480G7.2, CCNDBP1, KRT8P5,
ZNF791, GPS1, FLOT1, RGS7, ACSS1, RABL6, CATSPERE, CD2BP2, OR7E59P, TUT1, RP11-474L23.3, WDR18, CLK3P2, SPATA2L, SCML4, PIGZ, SKOR2, ACBD4, PEX11A, TCEA2, RP11-69H7.2, HAGHL, CDC37, LRMDA, OR51B8P

Transcription factor: ZNF575 (zinc finger protein 575)
